microRNA set: TMEM222
Species: Homo sapiens
Database: miEAA, miRTarBase mature

microRNAs (1):
hsa-miR-218-5p
